Organism: Homo sapiens
Source: Harmonizome dataset GeneRIF Biological Term Annotations
Set type: biological term
Association: gene-biological term associations from literature-supported statements describing functions of genes
Measurement: association by literature curation

Genes (43):
RPAIN, SLC1A2, KIF5B, SLC2A1, ABCA12, ABCG2, RAB11B, MCFD2, CAMP, ABCB1, SLC47A1, MYO5A, CHPF, LMAN1, KIF16B, APOE, PRKN, RBP4, SLC22A5, PEX19, STRA6, SPINK5, CYFIP1, OSBPL1A, F8,
CAV1, ABCC1, DPYSL2, F5, SLC39A6, SLC23A2, KIF13B, SLC28A3, SLC6A12, SLC29A1, SLC22A6, PEX3, UCP2, MYC, KLK5, KLK7, SLC36A1, SLC1A1

Set: transports
